# MP_DECREASED_CORNEA_THICKNESS

Organism: Mus musculus
Source: MSigDB 2026.2.Mm, Mammalian Phenotype Ontology

decreased thickness of the cornea, the transparent anterior portion of the fibrous coat of the eye that serves as the chief refractory structure

Members (23):
- Wdr45 (WD repeat domain 45)
- Bmp4 (bone morphogenetic protein 4)
- Dpt (dermatopontin)
- Slc39a13 (solute carrier family 39 (metal ion transporter), member 13)
- B3gnt7 (UDP-GlcNAc:betaGal beta-1,3-N-acetylglucosaminyltransferase 7)
- Ccdc180 (coiled-coil domain containing 180)
- Col5a2 (collagen, type V, alpha 2)
- Col8a1 (collagen, type VIII, alpha 1)
- Chst5 (carbohydrate sulfotransferase 5)
- Ten1 (TEN1 telomerase capping complex subunit)
- Sh3pxd2b (SH3 and PX domains 2B)
- Adipor1 (adiponectin receptor 1)
- Lgr4 (leucine-rich repeat-containing G protein-coupled receptor 4)
- Ppip5k2 (diphosphoinositol pentakisphosphate kinase 2)
- Lum (lumican)
- Col8a2 (collagen, type VIII, alpha 2)
- Kera (keratocan)
- Tead1 (TEA domain family member 1)
- Adam17 (a disintegrin and metallopeptidase domain 17)
- Frem1 (Fras1 related extracellular matrix protein 1)
- Zfp469 (zinc finger protein 469)
- Tgfb2 (transforming growth factor, beta 2)
- Egfr (epidermal growth factor receptor)

Exact source: MP:0005543
